# negative regulation of amacrine cell differentiation (GO:1902870)

Organism: Homo sapiens
Source: miEAA, GO Annotations indirect mature

microRNAs (2):
- hsa-miR-214-3p
- hsa-miR-23a-3p
